Relations of Homo sapiens TIMMDC1 in curated interaction databases, through Pathway Commons

TIMMDC1 interacts with ABCD3 (BioGRID) [PMID 22939629]; ACAD9 (IntAct/BioGRID) [PMID 24344204, 26186194, 28514442, 32877691, 33961781]; ADSL (BioGRID) [PMID 33961781]; AFG3L2 (IntAct/BioGRID) [PMID 24344204]; AGR3 (IntAct/BioGRID) [PMID 32296183]; AIFM1 (IntAct/BioGRID) [PMID 29568061, 34079125]; AKAP1 (BioGRID) [PMID 34079125]; ANKRD46 (IntAct/BioGRID) [PMID 32296183]; APLNR (BioGRID) [PMID 33961781]; APOC2 (BioGRID) [PMID 32296183]; APOC4 (IntAct/BioGRID) [PMID 32296183]; APOL3 (IntAct/BioGRID) [PMID 32296183]; APOO (IntAct/BioGRID) [PMID 24344204, 32877691]; APP (BioGRID) [PMID 21832049]; AQP3 (BioGRID) [PMID 33961781]; ARF5 (BioGRID) [PMID 33961781]; ARL5B (IntAct/BioGRID) [PMID 26186194, 28514442]; ARL6IP6 (IntAct/BioGRID) [PMID 32296183]; ASPH (BioGRID) [PMID 33961781]; ATP2A3 (BioGRID) [PMID 33961781]; ATP5ME (IntAct/BioGRID) [PMID 24344204]; ATP6AP2 (IntAct/BioGRID) [PMID 32296183]; BCAP31 (IntAct/BioGRID) [PMID 32296183]; BRICD5 (BioGRID) [PMID 33961781]; C14orf180 (IntAct/BioGRID) [PMID 32296183].
TIMMDC1 interacts with C3orf52 (IntAct/BioGRID) [PMID 32296183]; C4orf3 (IntAct/BioGRID) [PMID 32296183]; C5orf46 (IntAct/BioGRID) [PMID 32296183]; CCDC90B (BioGRID) [PMID 32877691]; CCL4 (IntAct/BioGRID) [PMID 32296183]; CDS2 (IntAct/BioGRID) [PMID 32296183]; CFTR (IntAct) [PMID 36012204]; CLEC12B (BioGRID) [PMID 33961781]; CMTM2 (IntAct/BioGRID) [PMID 32296183]; COA3 (IntAct) [PMID 23260140]; COQ9 (BioGRID) [PMID 27499296]; COX15 (BioGRID) [PMID 32877691]; COX4I1 (BioGRID) [PMID 34079125]; COX5B (IntAct/BioGRID) [PMID 24344204]; COX6B1 (IntAct/BioGRID) [PMID 24344204]; COX7A2L (IntAct/BioGRID) [PMID 24344204]; CREB3L1 (IntAct/BioGRID) [PMID 32296183]; CSTF2T (BioGRID) [PMID 33961781]; CSTF3 (BioGRID) [PMID 33961781]; CTBP2 (BioGRID) [PMID 33961781]; CYP4F12 (IntAct/BioGRID) [PMID 32296183]; CYRIB (BioGRID) [PMID 33961781]; DCBLD2 (IntAct/BioGRID) [PMID 32296183]; DDRGK1 (BioGRID) [PMID 32807901]; DIABLO (IntAct/BioGRID) [PMID 32296183].
TIMMDC1 interacts with DNAJC15 (BioGRID) [PMID 33957083]; DNAJC30 (BioGRID) [PMID 33957083]; DRAM1 (IntAct/BioGRID) [PMID 32296183]; DUOXA2 (BioGRID) [PMID 33961781]; DUSP19 (BioGRID) [PMID 27432908]; DUSP21 (BioGRID) [PMID 27432908]; DUSP6 (BioGRID) [PMID 27432908]; ECSIT (IntAct/BioGRID) [PMID 24344204, 26186194, 28514442, 33961781]; EGLN3 (BioGRID) [PMID 26972000]; EPGN (IntAct/BioGRID) [PMID 32296183]; F12 (BioGRID) [PMID 33961781]; FAF2 (BioGRID) [PMID 26389662]; FAM20B (IntAct/BioGRID) [PMID 32296183]; FAM210B (IntAct/BioGRID) [PMID 32296183]; FASTKD5 (BioGRID) [PMID 32877691]; FATE1 (IntAct/BioGRID) [PMID 25416956, 31515488]; FCN3 (BioGRID) [PMID 33961781]; FFAR1 (BioGRID) [PMID 33961781]; FXYD3 (IntAct/BioGRID) [PMID 32296183]; GJB2 (IntAct/BioGRID) [PMID 32296183]; GPR151 (IntAct/BioGRID) [PMID 32296183]; GPR152 (IntAct/BioGRID) [PMID 32296183]; GPR182 (BioGRID) [PMID 33961781]; GPX8 (IntAct/BioGRID) [PMID 32296183]; HCCS (IntAct/BioGRID) [PMID 24344204].
TIMMDC1 interacts with HGS (BioGRID) [PMID 19019082]; HLA-DPB1 (BioGRID) [PMID 33961781]; HNF4A (BIND) [PMID 14988562]; HSD17B13 (IntAct/BioGRID) [PMID 32296183]; IDH2 (BioGRID) [PMID 33961781]; IFNA2 (IntAct/BioGRID) [PMID 32296183]; IL13RA2 (BioGRID) [PMID 33961781]; IMMP1L (IntAct/BioGRID) [PMID 31617661]; IMMP2L (IntAct/BioGRID) [PMID 31617661]; ISLR (BioGRID) [PMID 33961781]; ITLN1 (BioGRID) [PMID 33961781]; KIR2DL4 (IntAct/BioGRID) [PMID 32296183]; LACTB (IntAct/BioGRID) [PMID 31617661]; LAMB3 (IntAct/BioGRID) [PMID 26496610]; LETM1 (BioGRID) [PMID 33961781]; LHFPL5 (IntAct/BioGRID) [PMID 32296183]; LMBR1L (BioGRID) [PMID 31073040]; LRPPRC (IntAct/BioGRID) [PMID 26496610]; MAIP1 (IntAct/BioGRID) [PMID 24344204]; MANF (BioGRID) [PMID 33961781]; MARCHF5 (IntAct/BioGRID) [PMID 32296183]; MCUR1 (BioGRID) [PMID 32877691]; MFSD14B (IntAct/BioGRID) [PMID 32296183]; MFSD5 (IntAct/BioGRID) [PMID 32296183]; MGARP (BioGRID) [PMID 33961781].
TIMMDC1 interacts with MT-ND1 (IntAct/BioGRID) [PMID 24344204]; MT-ND2 (IntAct/BioGRID) [PMID 24344204]; MT-ND4 (IntAct/BioGRID) [PMID 24344204]; MTCH1 (IntAct/BioGRID) [PMID 24344204]; MTCH2 (BioGRID) [PMID 32877691]; MTRF1L (BioGRID) [PMID 32877691]; NAAA (BioGRID) [PMID 33961781]; NAGA (BioGRID) [PMID 33961781]; NDRG1 (BioGRID) [PMID 33961781]; NDUFA12 (IntAct/BioGRID) [PMID 24344204]; NDUFA13 (IntAct/BioGRID) [PMID 24344204, 33961781]; NDUFA3 (IntAct/BioGRID) [PMID 24344204]; NDUFA4 (BioGRID) [PMID 27499296]; NDUFA5 (BioGRID) [PMID 33961781]; NDUFA8 (IntAct/BioGRID) [PMID 24344204]; NDUFA9 (IntAct/BioGRID) [PMID 24344204]; NDUFAF1 (IntAct/BioGRID) [PMID 24344204, 26186194, 28514442, 33961781]; NDUFAF3 (IntAct/BioGRID) [PMID 24344204, 33961781]; NDUFAF4 (IntAct/BioGRID) [PMID 24344204, 27499296, 33961781]; NDUFB10 (IntAct/BioGRID) [PMID 24344204]; NDUFB11 (IntAct/BioGRID) [PMID 32296183, 33961781]; NDUFB4 (IntAct/BioGRID) [PMID 24344204]; NDUFB5 (IntAct/BioGRID) [PMID 24344204, 33961781]; NDUFB6 (IntAct/BioGRID) [PMID 24344204]; NDUFB8 (IntAct/BioGRID) [PMID 24344204].
TIMMDC1 interacts with NDUFB9 (IntAct/BioGRID) [PMID 24344204]; NDUFC2 (IntAct/BioGRID) [PMID 26186194, 28514442, 33961781]; NDUFS2 (IntAct/BioGRID) [PMID 24344204, 33961781]; NDUFS3 (BioGRID) [PMID 27499296, 33961781]; NDUFS5 (IntAct/BioGRID) [PMID 24344204, 33961781]; NDUFS7 (IntAct/BioGRID) [PMID 24344204, 33961781]; NDUFS8 (IntAct/BioGRID) [PMID 24344204, 33961781]; NDUFV1 (IntAct/BioGRID) [PMID 24344204]; NDUFV3 (IntAct/BioGRID) [PMID 24344204]; NINJ1 (IntAct/BioGRID) [PMID 32296183]; NUDCD1 (IntAct) [PMID 29021621]; NUP35 (BioGRID) [PMID 33961781]; OCIAD1 (IntAct/BioGRID) [PMID 24344204, 29937147, 32877691]; OMA1 (IntAct/BioGRID) [PMID 31617661]; PARL (IntAct/BioGRID) [PMID 31617661]; PEX3 (BioGRID) [PMID 34079125]; PEX5 (IntAct/BioGRID) [PMID 32296183]; PHB2 (BioGRID) [PMID 34079125]; PIGF (IntAct/BioGRID) [PMID 32296183]; PLEKHA4 (BioGRID) [PMID 31091453]; PPP3CC (BioGRID) [PMID 33961781]; PTPN1 (IntAct/BioGRID) [PMID 32296183]; PTPRN (IntAct/BioGRID) [PMID 32296183]; RAB14 (BioGRID) [PMID 33961781]; RBM12 (BioGRID) [PMID 33961781].
TIMMDC1 interacts with RHOT2 (BioGRID) [PMID 32877691]; RIGI (BioGRID) [PMID 32513696]; RMND1 (BioGRID) [PMID 32877691]; RNF2 (BioGRID) [PMID 24457600]; RNF24 (IntAct/BioGRID) [PMID 32296183]; SAMM50 (IntAct/BioGRID) [PMID 24344204]; SCAMP5 (IntAct/BioGRID) [PMID 32296183]; SCD (IntAct/BioGRID) [PMID 32296183]; SCO1 (IntAct/BioGRID) [PMID 29568061]; SERF1A (IntAct/BioGRID) [PMID 32296183]; SERF1B (IntAct/BioGRID) [PMID 32296183]; SERP2 (IntAct/BioGRID) [PMID 32296183]; SFXN1 (IntAct/BioGRID) [PMID 29568061, 34079125]; SH2D3C (IntAct/BioGRID) [PMID 31980649]; SLC1A1 (BioGRID) [PMID 33961781]; SLC25A12 (BioGRID) [PMID 32877691]; SLC25A51 (BioGRID) [PMID 32877691]; SLC2A1 (BioGRID) [PMID 33961781]; SLC35E4 (IntAct/BioGRID) [PMID 32296183]; SLC35F6 (IntAct/BioGRID) [PMID 32296183]; SMO (IntAct/BioGRID) [PMID 28298427]; ST6GAL2 (IntAct/BioGRID) [PMID 32296183]; STX12 (IntAct/BioGRID) [PMID 32296183]; STX6 (IntAct/BioGRID) [PMID 32296183]; SURF1 (BioGRID) [PMID 32877691].
TIMMDC1 interacts with TBRG4 (BioGRID) [PMID 33961781]; THTPA (BioGRID) [PMID 33961781]; TIMM8A (IntAct/BioGRID) [PMID 24344204]; TKFC (BioGRID) [PMID 33961781]; TMEM126B (IntAct/BioGRID) [PMID 24344204, 26186194, 33961781]; TMEM144 (IntAct/BioGRID) [PMID 32296183]; TMEM14B (IntAct/BioGRID) [PMID 32296183]; TMEM176A (IntAct/BioGRID) [PMID 32296183]; TMEM199 (IntAct/BioGRID) [PMID 32296183]; TMEM203 (IntAct/BioGRID) [PMID 32296183]; TMEM239 (IntAct/BioGRID) [PMID 32296183]; TMEM31 (BioGRID) [PMID 32296183]; TMEM54 (IntAct/BioGRID) [PMID 32296183]; TMEM65 (IntAct/BioGRID) [PMID 32296183]; TMEM86A (IntAct/BioGRID) [PMID 32296183]; TNFSF8 (BioGRID) [PMID 33961781]; TOMM34 (BioGRID) [PMID 33961781]; TPT1 (BioGRID) [PMID 28846114]; TRIM14 (BioGRID) [PMID 29053956]; TRNAU1AP (BioGRID) [PMID 33961781]; TUFM (BioGRID) [PMID 32877691]; TVP23B (IntAct/BioGRID) [PMID 32296183]; UNC80 (IntAct/BioGRID) [PMID 24344204]; UNC93A (IntAct/BioGRID) [PMID 32296183]; UQCR10 (IntAct/BioGRID) [PMID 24344204].
TIMMDC1 interacts with VAMP3 (BioGRID) [PMID 33961781]; VIPR1 (BioGRID) [PMID 33961781]; YIF1A (IntAct/BioGRID) [PMID 32296183]; YIPF1 (IntAct/BioGRID) [PMID 32296183]; YME1L1 (IntAct/BioGRID) [PMID 24344204].